Relations of Homo sapiens R3HDM1 in curated interaction databases, through Pathway Commons

R3HDM1 interacts with AKAP1 (BioGRID) [PMID 32877691, 34079125]; ALG13 (BioGRID) [PMID 29395067]; ATXN1 (IntAct/BioGRID) [PMID 16713569, 32814053]; ATXN2 (BioGRID) [PMID 29395067]; BAG2 (BioGRID) [PMID 33961781]; CELF1 (BioGRID) [PMID 29395067]; CFTR (IntAct) [PMID 36012204]; CPEB1 (IntAct/BioGRID) [PMID 35140242]; CPEB4 (BioGRID) [PMID 29395067]; DAZL (BioGRID) [PMID 29395067]; DCAF4 (BioGRID) [PMID 37689310]; DDX3X (BioGRID) [PMID 29395067]; DTX2 (BioGRID) [PMID 35198878]; EGLN3 (IntAct/BioGRID) [PMID 26972000]; EIF4ENIF1 (BioGRID) [PMID 29395067]; EWSR1 (BioGRID) [PMID 24999758]; F2RL1 (IntAct/BioGRID) [PMID 28298427]; FAM120C (BioGRID) [PMID 29395067]; FBL (BioGRID) [PMID 34079125]; FBLN5 (BioGRID) [PMID 33961781]; FMR1 (BioGRID) [PMID 29395067]; FUBP3 (BioGRID) [PMID 29395067]; FXR1 (BioGRID) [PMID 29395067]; G3BP1 (BioGRID) [PMID 29395067]; GLDC (BioGRID) [PMID 34244482].
R3HDM1 interacts with HELZ (BioGRID) [PMID 29395067]; HNF4A (BIND) [PMID 14988562]; HOXA1 (IntAct/BioGRID) [PMID 21653829]; HSPA1A (BioGRID) [PMID 33961781]; HSPA1B (BioGRID) [PMID 33961781]; HSPA7 (BioGRID) [PMID 33961781]; IGF2BP1 (BioGRID) [PMID 29395067]; IGF2BP2 (BioGRID) [PMID 29395067]; LARP4B (BioGRID) [PMID 29395067]; LATS1 (BioGRID) [PMID 35941108]; LITAF (IntAct/BioGRID) [PMID 28514442, 33961781]; LSM14A (BioGRID) [PMID 29395067]; MEX3B (BioGRID) [PMID 29395067]; MKRN2 (BioGRID) [PMID 29395067]; MOV10 (BioGRID) [PMID 29395067]; MYC (BioGRID) [PMID 35013218]; MYCN (BioGRID) [PMID 35013218]; NTAQ1 (IntAct/BioGRID) [PMID 28514442, 33961781]; OTUD4 (BioGRID) [PMID 29395067]; PABPC1 (BioGRID) [PMID 29395067]; PATL1 (BioGRID) [PMID 29395067]; PRMT2 (IntAct) [PMID 35914814]; PRRC2A (BioGRID) [PMID 29395067]; PRRC2B (BioGRID) [PMID 29395067]; PUM1 (BioGRID) [PMID 29395067].
R3HDM1 interacts with R3HDM2 (BioGRID) [PMID 29395067]; RBM47 (BioGRID) [PMID 29395067]; RBMS1 (BioGRID) [PMID 29395067]; RC3H1 (BioGRID) [PMID 29395067]; RNF43 (BioGRID) [PMID 34702444]; SMAP2 (BioGRID) [PMID 29395067]; SMG7 (BioGRID) [PMID 29395067]; STAU1 (BioGRID) [PMID 36232890]; SYNCRIP (BioGRID) [PMID 29395067]; TCL1A (BioGRID) [PMID 33961781]; TDRD3 (BioGRID) [PMID 29395067]; TGOLN2 (BioGRID) [PMID 35696571]; TIA1 (BioGRID) [PMID 29395067]; TRIM25 (BioGRID) [PMID 29117863]; TRIM56 (BioGRID) [PMID 29395067]; UBAP2L (BioGRID) [PMID 29395067]; UNK (BioGRID) [PMID 29395067]; VPS50 (IntAct/BioGRID) [PMID 26496610]; XPO1 (BioGRID) [PMID 26673895]; XRN1 (BioGRID) [PMID 29395067]; YTHDF1 (BioGRID) [PMID 29395067]; YTHDF2 (BioGRID) [PMID 29395067]; YTHDF3 (BioGRID) [PMID 29395067]; YWHAB (IntAct/BioGRID) [PMID 24255178, 28514442, 33961781, 35271311, 36931259]; YWHAE (IntAct/BioGRID) [PMID 35271311, 36931259].
R3HDM1 interacts with YWHAG (IntAct/BioGRID) [PMID 28514442, 33961781, 35271311, 36931259]; YWHAH (IntAct/BioGRID) [PMID 28514442, 33961781, 35271311, 36931259]; YWHAQ (IntAct/BioGRID) [PMID 28514442, 33961781, 35271311, 36931259]; YWHAZ (IntAct/BioGRID) [PMID 28514442, 33961781, 35271311, 36931259]; ZC3H7A (BioGRID) [PMID 29395067]; ZC3HAV1 (BioGRID) [PMID 29395067]; ZFP36 (BioGRID) [PMID 29395067]; ZNF24 (IntAct) [PMID 20195357]; ZRANB1 (BioGRID) [PMID 35944360].